Organism: Canis lupus familiaris
Source: Gene Ontology annotations
Aspect: biological process
Evidence codes: IEA electronic annotation

Genes annotated directly: involved in, IEA (7):
- TANC2 (tetratricopeptide repeat, ankyrin repeat and coiled-coil containing 2)
- DLG3 (discs large MAGUK scaffold protein 3)
- SHANK3 (SH3 and multiple ankyrin repeat domains 3)
- SHANK1 (SH3 and multiple ankyrin repeat domains 1)
- CSMD2 (CUB and Sushi multiple domains 2)
- PRICKLE1 (prickle planar cell polarity protein 1)
- DLG1 (discs large MAGUK scaffold protein 1)

GO term: maintenance of postsynaptic density structure
A process which maintains the organization and the arrangement of proteins in the presynaptic density.
Identifier: GO:0099562
Parent terms: is a maintenance of postsynaptic specialization structure
